organ regeneration
Homo sapiens, Harmonizome dataset GO Biological Process Annotations 2015

The regrowth of a lost or destroyed organ. (Gene Ontology, GO_0031100)

Link: http://amigo.geneontology.org/amigo/term/GO:0031100
Set type: biological process

Genes (54):
FLT3, BAK1, BAAT, UCP2, APOA2, UGT1A1, FPGS, CAD, CCND1, PGF, PPARG, TGFBR2, CDKN1A, UPF2, ANGPT2, CCL2, WNT1, PDX1, CCNA2, PPAT, LCP1, TGFB1, MED1, TGFBR3, CPB2,
AXL, ATIC, F7, CXCL12, C5AR1, GAS6, NR4A3, CEBPB, CDK4, EIF4A1, PFKFB1, NR0B2, NOTCH1, TYMS, TEK, PRPS2, IGF2R, CDK1, ALDOC, LPIN1, ADM, HGF, CEBPA, NNMT, NRF1,
PTPN3, PTPRU, APOA1, APOA5
